Organism: Homo sapiens
Source: Harmonizome dataset GO Biological Process Annotations 2025
Set type: biological process
Association: gene-biological process associations from curated gene annotations
Measurement: association by literature curation

Genes (23):
- AKT1 (AKT serine/threonine kinase 1)
- ARG2 (arginase 2)
- CAV1 (caveolin 1)
- CYB5B (cytochrome b5 type B)
- CYB5R3 (cytochrome b5 reductase 3)
- CYGB (cytoglobin)
- CYP1B1 (cytochrome P450 family 1 subfamily B member 1)
- DDAH1 (dimethylarginine dimethylaminohydrolase 1)
- GCH1 (GTP cyclohydrolase 1)
- HSP90AA1 (heat shock protein 90 alpha family class A member 1)
- MTARC1 (mitochondrial amidoxime reducing component 1)
- MTARC2 (mitochondrial amidoxime reducing component 2)
- NANOS1 (nanos C2HC-type zinc finger 1)
- NANOS2 (nanos C2HC-type zinc finger 2)
- NANOS3 (nanos C2HC-type zinc finger 3)
- NOS1AP (nitric oxide synthase 1 adaptor protein)
- NOSIP (nitric oxide synthase interacting protein)
- NQO1 (NAD(P)H quinone dehydrogenase 1)
- PM20D1 (peptidase M20 domain containing 1)
- SLC7A6 (solute carrier family 7 member 6)
- TACR1 (tachykinin receptor 1)
- VDAC2 (voltage dependent anion channel 2)
- ZDHHC21 (zDHHC palmitoyltransferase 21)

Gene set: nitric oxide metabolic process
The chemical reactions and pathways involving nitric oxide, nitrogen monoxide (NO), a colorless gas only slightly soluble in water. (Gene Ontology, GO_0046209)
Link: http://amigo.geneontology.org/amigo/term/GO:0046209
